Set: Decreased T Cell Number MP:0005018
Species: Mus musculus
Database: Enrichr library MGI Mammalian Phenotype Level 4 2024
Set type: genes associated with a phenotype
Resource: http://www.informatics.jax.org/

Genes (167):
Asah1 Rad50 Dock2 Zeb1 Tnfrsf1b Arhgef4 Myc Pclaf Bcl11a Sppl2a Arhgdia Xrcc5 Dkc1 Il7 Trp53bp1 Brpf1 Kmt2e Rag1 Itgae Lbr Zscan10 Mdm2 Sema4d Snrnp40 Rasgrp1
Ccl19 Rassf2 Rpl22 Lrrc8a Pcsk1 Prkdc Dck Tnfsf15 Ada Cxcr4 Lat Cycs Apc Irf2 Atp11c Stk4 Flt3 Rnf8 Il7r Mertk Cog6 Mrc1 Asxl1 Vav1 Hr
Paxx Sharpin Il23a Tnf Diaph1 Coro1a Cyp27b1 Socs4 Themis Rac2 Cd47 Cd79a Grap2 Lta Tcirg1 Gper1 Nup210 Sirpa Il2rg Rigi Rhoh Galnt1 Lyn Casp8 Tcf7
Gfi1 Ppp1r18 Mfsd2b Abcg8 Lrfn2 Ptcra Shcbp1 H2ax Tapbp Ifitm1 Sik3 Foxp3 Ociad1 Hrh1 Mapk3 Lmbr1l Rag2 Nkx2-3 SERF1A Sytl1 Chst3 Itga4 Prkch Prss50 Sgpl1
Pgm3 Ccr7 Rasa3 Pnp Jak3 Cxcr2 Lcp2 Bcl2 Aldh2 Crbn Acp2 Xrcc6 Lck Dock8 Notch1 Cd4 Lama2 Fyn Foxn1 Dicer1 Ptpn2 Pou2af1 Il6 Havcr2 Arid4a
Xbp1 Was Relb Rorc Sema5b Zbtb1 Ncaph2 Itga6 Ikzf1 Mefv Tespa1 Parvb Ccr9 Kitl Wrnip1 Cd8b1 Atm Ikbkb Nfe2l2 Zap70 Ruvbl2 Spi1 Rras2 Pla2g10 Il1r1
Irf8 Nbn Elk4 TRBV11-1 Spns2 Mgat2 Traf3ip3 Ptprc Scmh1 Arhgdib Psmb10 Abl1 Fbxo7 Ets1 Ncf2 Hax1 Ppp3cb
